ZNF444 (zinc finger protein 444)
Homo sapiens, ChEA3 tissue library, retina

Content: genes co-expressed with the factor in samples of this tissue

Co-expressed genes (300):
ZNF580, MANBAL, FBRS, ATP5F1D, PPDPF, ZNF358, RAB11B, PRAF2, EPS15L1, GSK3A, TRAPPC1, OCEL1, RTL8A, CTDNEP1, MIEN1, ATN1, TBC1D17, SYVN1, ZBTB45, ATP6V0C, RNASEK, DMWD, VPS25, RNF208, RPS15,
RABAC1, TFPT, MARK4, LRFN3, MGRN1, MRTFA, CC2D1A, BICRA, NAT14, CHERP, LDOC1, MLLT1, RPL28, MAP2K7, TMUB2, PACS1, TCEA2, TMEM143, MED25, MED15, SLC25A23, ELOF1, RIPOR1, MNT, SCAMP4,
ZNF865, WIPF2, ATP6V1F, SLC35A4, UBALD1, GPR137, UQCR11, PCGF2, GORASP2, ESS2, TXN2, PRR14, POM121C, RALY, LHPP, RARA, VEGFB, MYPOP, BTBD2, SCAND1, POM121, SAMD10, NAA60, FIZ1, TADA3,
NPRL3, PMM1, RNF26, CNOT3, PRR12, GPS2, INAFM1, RTL8C, SLC35H1, ZNF579, OTUB1, MICOS13, R3HDM4, ATP6AP1, CCDC124, UBL7, TESK1, PTPN23, GEMIN7, SOX15, DYNLRB1, GRIK5, RNF167, PPP1R11, CDK2AP2,
ZNF524, MLST8, TMEM219, SF3A2, TMEM259, SPATA2, NCSTN, IDH3G, MAGIX, FHIP2B, LYPLA2, SLC39A3, TBC1D22A, NDUFA11, MRPL34, RAB4B, SEZ6L2, ZNF574, CHMP2A, CIC, HCFC1R1, LRRC73, LAMTOR1, CRTC2, RAB1B,
SPHK2, NDUFAF3, ODAD3, CCDC92, MIER2, TECR, HSPBP1, AP2A1, SOX12, MIF, NDUFB10, PELP1, DEAF1, ASPHD1, ZNF414, PCIF1, LSM10, MAPK7, VPS28, MPND, NRSN2, C1orf122, DESI1, TIMM13, CAMTA2,
ETV2, SP2, ROMO1, PRKCSH, DMAC2, HM13, SELENOO, RFX1, NDUFA3, ZNF628, ZNF768, FNDC10, LIN37, WDR83, CCDC9, TMEM86B, FAAP20, NDUFS8, RAB5C, RAB11FIP3, PMVK, CTF1, TBC1D10B, GARIN5A, GRAMD1A,
KXD1, PSMC5, STUB1, PLCD3, PLBD2, FN3K, PDK2, USF2, PRCC, BCKDK, DYRK1B, NCOR2, MPV17L2, ZNF428, UBE2M, CLPTM1, ATP5PF, TRIR, FLOT2, SH3GL1, JMJD8, TUBG2, EPHX1, EGLN2, ERG28,
C19orf53, RABGGTA, ANKRD54, PNKD, GLIS2, MED16, ABHD12, NUCB1, PSMF1, CDK5, PIAS3, AC018755.16, STARD10, LCMT1, STX5, CDPF1, CYSTM1, CASTOR1, ERCC1, JOSD2, CNPPD1, DDA1, CCDC97, SLC25A6, F8A1,
HSD11B1L, POLR2F, SHARPIN, WIZ, NANOS3, FKBP2, TCTA, CAPNS1, GGA1, MIR1199, TPP1, TCF25, MEA1, TMEM184B, NTN5, NKIRAS2, DDRGK1, BABAM2, DEDD2, PIK3R2, RFXANK, RAB7A, SAMD4B, SMPD1, CD81,
PTOV1, TPGS2, SETD1A, ACTMAP, SNAPC2, MAP2K2, COX4I1, RPS16, ASMTL, NDUFS7, ATG13, POLR2I, CTSA, WBP2, TRMT112, NAA38, TBC1D25, FKRP, TMEM134, PLPPR2, BSG, SLC6A8, TMEM11, CABLES2, SLC9A8,
EMD, ARL2, THTPA, ATG9A, EMC6, MT-CO2, YIPF2, DDT, ZNF777, MED29, DEXI, EVI5L, VAC14, SLC67A1, PIANP, ZNHIT1, HSD17B14, SGSM3, ALG12, VPS4A, SPACA9, MARCHF2, EIF3G, RNF181, ASB6
